microRNA set: negative regulation of oxidative stress-induced cell death
Species: Mus musculus
Database: miEAA, miRPathDB GO Biological process mature

microRNAs (2):
mmu-miR-142a-5p, mmu-miR-186-5p
